# neuron fate specification

Organism: Gallus gallus
Source: Gene Ontology annotations
Aspect: biological process
Evidence codes: IBA biological aspect of ancestor; IEA electronic annotation

The process in which a cell becomes capable of differentiating autonomously into a neuron in an environment that is neutral with respect to the developmental pathway. Upon specification, the cell fate can be reversed.

Genes annotated directly (2):
- ISL2 (ISL LIM homeobox 2): involved in, IEA; IBA
- ISL1 (ISL LIM homeobox 1): involved in, IEA; IBA

Genes annotated directly: involved in, IEA (5):
- ASCL1 (achaete-scute family bHLH transcription factor 1)
- DLL1 (delta like canonical Notch ligand 1)
- POU3F2 (POU class 3 homeobox 2)
- POU4F1 (POU class 4 homeobox 1)
- PRDM12 (PR/SET domain 12)

Further genes annotated to more specific terms (3):
LMO4 MNR2 MNX1

Identifier: GO:0048665
Parent terms: is a cell fate specification; part of neuron fate commitment
Child terms with annotated genes: spinal cord motor neuron cell fate specification (3)
